GO term: perinuclear endoplasmic reticulum
Species: Mus musculus
Database: Gene Ontology annotations
Description: The portion of endoplasmic reticulum, the intracellular network of tubules and cisternae, that occurs near the nucleus. The lumen of the perinuclear endoplasmic reticulum is contiguous with the nuclear envelope lumen (also called perinuclear space), the region between the inner and outer nuclear membranes.
Identifier: GO:0097038
Synonyms: perinuclear ER
Parent terms: is a cellular anatomical structure; part of endoplasmic reticulum; part of perinuclear region of cytoplasm
Child terms with annotated genes: perinuclear endoplasmic reticulum lumen (1); perinuclear endoplasmic reticulum membrane (3)
Aspect: cellular component
Evidence codes: IBA biological aspect of ancestor; IDA direct assay; IEA electronic annotation; ISO sequence orthology; ISS sequence or structural similarity

Genes annotated directly (14):
- Adam10 (a disintegrin and metallopeptidase domain 10): located in, IEA; ISO
- Capn2 (calpain 2): located in, IEA; ISO
- Cisd2 (CDGSH iron sulfur domain 2): located in, IEA; ISO
- Cyba (cytochrome b-245, alpha polypeptide): located in, ISO; IEA
- Cybb (cytochrome b-245, beta polypeptide): located in, ISO; IEA
- Dst (dystonin): located in, IDA PMID:16289082
- Fyn (Fyn proto-oncogene, Src family tyrosine kinase): located in, ISO; IEA
- Gdpd5 (glycerophosphodiester phosphodiesterase domain containing 5): part of, IDA PMID:18667693
- Osbpl3 (oxysterol binding protein-like 3): is active in, IBA | located in, ISO
- Osbpl6 (oxysterol binding protein-like 6): is active in, IBA | located in, ISO
- Osbpl7 (oxysterol binding protein-like 7): is active in, IBA | located in, IEA; ISO
- Sec23ip (Sec23 interacting protein): located in, IDA (part of spermatocyte) PMID:21640725
- Syt6 (synaptotagmin VI): located in, IDA PMID:10531344
- Trim13 (tripartite motif-containing 13): located in, ISS; IEA; ISO

Genes annotated directly: located in, ISO (6):
Kcnd3, Creb3l2, Dbi, Nox4, Kcnd2, Bcap31

Genes annotated directly: is active in, IBA (4):
- Osbpl2 (oxysterol binding protein-like 2)
- Osbp2 (oxysterol binding protein 2)
- Osbp (oxysterol binding protein)
- Osbpl1a (oxysterol binding protein-like 1A)

Further genes annotated to more specific terms (4):
Clu, Dgat2, Mogat2, Pik3r1
